GO0010839 negative regulation of keratinocyte proliferation
Mus musculus, miEAA, miRWalk GO mature

microRNAs (3):
mmu-miR-15a-5p, mmu-miR-298-5p, mmu-miR-146a-5p
